# CD8+ T cell, Brain, Glioma

Organism: Homo sapiens
Source: CellMarker 2.0
Tissue: Brain
Condition: Glioma

Marker genes (2):
- CD8B (CD8 subunit beta): experiment (PMID 34267752)
- CD8A (CD8 subunit alpha): experiment (PMID 34267752)

Cell Ontology: CL:0000625
Papers: EVA1C Is a Potential Prognostic Biomarker and Correlated With Immune Infiltration Levels in WHO Grade II/III Glioma. Frontiers in immunology 2021 (PMID 34267752)
